# GO0061038 uterus morphogenesis

Organism: Homo sapiens
Source: miEAA, miRWalk GO mature

microRNAs (9):
hsa-let-7a-5p, hsa-let-7b-5p, hsa-miR-183-5p, hsa-miR-18a-3p, hsa-miR-21-5p, hsa-miR-210-3p, hsa-miR-30b-5p, hsa-miR-324-3p, hsa-miR-421
